nucleosome assembly
Candida tropicalis MYA-3404, Gene Ontology annotations

The aggregation, arrangement and bonding together of a nucleosome, the beadlike structural units of eukaryotic chromatin composed of histones and DNA.

Identifier: GO:0006334
Synonyms: nucleosome modeling
Parent terms: is a nucleosome organization; is a protein-DNA complex assembly; part of chromatin organization
Aspect: biological process
Evidence codes: IEA electronic annotation

Genes annotated directly: acts upstream of or within, IEA (13):
HHT1, HHF1, HTA2, HTB1, CTRG_04739, CSE4, HHT2, HTA1, HTA3, HHT21, NAP1, HHF22, CTRG_00635
